Organism: Rattus norvegicus
Source: Rat Genome Database Pathway Ontology annotations
Evidence codes: ISO sequence orthology

Genes annotated directly: ISO from SMPDB (4):
Ace, Agt, Ren, Agtr1a

Pathway: lisinopril pharmacodynamics pathway
The pathway of lisinopril-target interaction and of the biochemical or physiological responses to drug. The drug is an ACE inhibitor used for the treatment of hypertension and also for other cardiovascular and kidney diseases. Genetic variations can cause differences in the response of the organism to the drug.
Identifier: PW:0001720
Parent terms: is a ACE inhibitor pharmacodynamics pathway; is a lisinopril drug pathway
